Organism: Homo sapiens
Source: Enrichr library DisGeNET
Set type: genes associated with a disease
Resource: https://www.disgenet.org

Genes (9):
- FHL5 (four and a half LIM domains 5)
- HTR2A (5-hydroxytryptamine receptor 2A)
- SUGCT (succinyl-CoA:glutarate-CoA transferase)
- CALCA (calcitonin related polypeptide alpha)
- LRP1 (LDL receptor related protein 1)
- ESR1 (estrogen receptor 1)
- TGFBR2 (transforming growth factor beta receptor 2)
- TRPM8 (transient receptor potential cation channel subfamily M member 8)
- PRDM16 (PR/SET domain 16)

Gene list: Hemicrania migraine
